Alveolar Rhabdomyosarcoma
Homo sapiens, miEAA, HMDD precursor

microRNAs (2):
- hsa-mir-486-1
- hsa-mir-221
